Disease: Adducted thumb
Species: Homo sapiens
Database: DisGeNET, all sources
UMLS: C3554617
Class: Finding

Score 0.1 to 0.3 (74):
ACTA1, COL6A1, COL6A2, COL6A3, COL12A1, ECE1, EDN3, EDNRB, ELN, ERCC1, FBN1, FBN2, GDNF, GTF2I, KCNH1, L1CAM, LIFR, LIMK1, MYBPC1, MYH3, NEB, NRTN, EXOSC9, PYCR1, ALDH18A1,
RET, RFC2, TNNI2, TNNT3, TPM2, UBA1, CLIP2, PCGF2, LAGE3, PLA2G6, BAZ1B, AP4M1, CRLF1, ECEL1, GTF2IRD1, RBM8A, ALG3, STUB1, KLHL41, SLC9A6, SEMA3C, WDR4, ANKLE2, SYNE1, PHGDH,
TBL2, GPKOW, DSE, CHST11, TPRKB, OSGEP, NUP133, LMOD3, NUP107, ADGRG6, ALG13, BLTP1, ATAD1, WDR73, NEK9, RFT1, COG7, TP53RK, CHST14, KLHL40, TAPT1, SEMA3D, NALCN, CRPPA
